# L-phenylalaine oxidase activity

Organism: Macaca mulatta
Source: Gene Ontology annotations
Aspect: molecular function
Evidence codes: IEA electronic annotation

Catalysis of the reaction: H2O + L-phenylalanine + O2 = 3-phenylpyruvate + H2O2 + NH4+.

Genes annotated directly (1):
- IL4I1 (interleukin 4 induced 1): enables, IEA

Identifier: GO:0106329
Parent terms: is a L-amino-acid oxidase activity
